# polychromatophilia

Organism: Mus musculus (genes given as human orthologs)
Source: Harmonizome dataset MPO Gene-Phenotype Associations
Set type: phenotype
Association: gene-phenotype associations from phenotyping studies of knockout mice
Measurement: association by various assays depending on phenotype

condition characterized by the presence of red blood cells that have an affinity for acid, basic, and neutral stains (Mammalian Phenotype Ontology, MP_0005097)

Genes (30):
ANK1 RASA3 HEPH TTC7A BNIP3L GATA1 SLC4A1 EXOC6 STEAP3 PRDX1 AHSP MYB JAK2 SPTA1 ASXL1 MYO1E SAMD9L HYAL2 HBA1 FOXP3 MIR144 FECH HBZ TIPARP SGPL1
MIR451A KLF1 HK1 SMAP1 PDGFRB

Link: http://www.informatics.jax.org/searches/Phat.cgi?id=MP:0005097
